# Goiter

Organism: Homo sapiens
Source: Enrichr library DisGeNET
Set type: genes associated with a disease
Resource: https://www.disgenet.org

Genes (24):
- SLC26A4 (solute carrier family 26 member 4)
- AKT1 (AKT serine/threonine kinase 1)
- PIK3CA (phosphatidylinositol-4,5-bisphosphate 3-kinase catalytic subunit alpha)
- TSHR (thyroid stimulating hormone receptor)
- KCNJ10 (potassium inwardly rectifying channel subfamily J member 10)
- PTEN (phosphatase and tensin homolog)
- TG (thyroglobulin)
- SDHB (succinate dehydrogenase complex iron sulfur subunit B)
- TPO (thyroid peroxidase)
- SEC23B (SEC23 homolog B, COPII component)
- TEK (TEK receptor tyrosine kinase)
- SLC5A5 (solute carrier family 5 member 5)
- SDHC (succinate dehydrogenase complex subunit C)
- FOXI1 (forkhead box I1)
- DUOXA2 (dual oxidase maturation factor 2)
- DUOX2 (dual oxidase 2)
- PRDX5 (peroxiredoxin 5)
- CLCN5 (Cl-/H+ antiporter 5)
- CDH23 (cadherin related 23)
- KLLN (killin, p53 regulated DNA replication inhibitor)
- THRB (thyroid hormone receptor beta)
- PAX8 (paired box 8)
- SDHD (succinate dehydrogenase complex subunit D)
- IYD (iodotyrosine deiodinase)
